Organism: Homo sapiens
Source: ChEA3 tissue library, ovary
Content: genes co-expressed with the factor in samples of this tissue

Co-expressed genes (300):
CTSLP2, TXNRD2, MED15, PPP1R9B, BRD9, DBNL, STRIP1, TFDP3, RASAL3, RP11-618P17.4, ARHGAP4, ZFAND2B, ASCL4, HNRNPA1P45, MCF2L2, HDHD5, PCDHGB7, RP11-533K11.1, OR6U2P, CSK, HCN4, RBPJP6, RP11-81A1.8, MRPL50P1, CTD-2518G19.1,
POLR3DP1, RP11-505K9.3, RP11-228G3.1, VN1R38P, RP11-344E13.1, AC073869.2, PLCXD1, SEPTIN1, SLC25A18P1, ACTR1A, ACTR3BP3, CTDP1, RNF2P1, MTND5P13, RP11-459D20.1, DEFA5, TBC1D3P4, NEURL4, RPL12P3, RP11-507K13.4, ATP2A3, FAM231A, ATP5F1AP8, MTCO3P43, P2RY4,
AC074367.1, KMT2B, RP11-701I24.1, MTND5P9, CYP2A7P1, NAT16, RP11-313H3.1, HPS6, PDCD5P1, AHSP, RP11-274B18.3, SNX8, AP2A1, FAM231C, RP11-25H11.1, MAGEA7P, IL21R, TRABD, FZR1, MYO1G, HBA1, TEX44, ATG10, OR56B3P, THA1P,
TRBV7-6, NDUFA5P12, AKNA, LAIR2, LINC02210, OR2G2, LOC102723475, SIDT2, SLIT3, SIPA1, LMO7DN, CD79B, CORO1A, UPF3AP1, PHLDB1, TBKBP1, RPS6KB2, RP11-289A15.1, MRNIP, CD19, TNFRSF13C, APLP1, HDAC5, FAXC, CCDC88C,
RAP1GAP, AF238378.7, GRK2, ITGAL, ARHGAP45, ZNF345, RPL32P33, CHPF2, HMGB1P37, NLRC3, RABEP2, ANKRD13D, EGFL8, SBF1, HMGN2P17, TATDN3, KYNUP2, FER1L4, ATP6V0CP1, PPP1R12C, TRAPPC2P2, CYBC1, NHSL2, TBC1D10C, TNK2,
GAS2L2, WASH6P, CTB-133G6.1, PLEKHO1, PTPRCAP, TCF3, SPATS2, YPEL4, DENND1C, CORO7, D2HGDH, CHRNA2, TBC1D22A, CBFA2T3, MAS1, CARD11, FCGR2A, ALAS2, LDB3, FOXE3, MED16, DNM1P47, RP11-368N21.1, RAD9A, S1PR4,
RASGRP2, PASK, UNK, MAPK12, ACAP1, ZNF79, GIMAP1, KDM4B, P2RX5-TAX1BP3, RP11-180P8.4, SNX18P10, PSMG3, BCAS3, COPE, FBXO39, MTND4P24, TRIM41, FGF11, DROSHA, GGA1, DACT3, RP11-529J17.3, ZNF710, MAP2K7, HDAC10,
GP1BA, SLC6A17, FAM163A, PREX1, TMC8, LCK, ZAP70, MICAL1, GMIP, IFFO1, GIGYF1, NOTCH1, MAP4K1, NRN1L, AGAP2, S1PR3, MTG1, TNIP2, GGA2, RPL7P39, RASA4B, FEM1A, REXO1, MED24, ARHGAP9,
LIPT2, LIMD2, AP1M1, IGHG2, TECPR1, JAK3, CCL21, PLA2G2D, APBA3, RD3, CD37, TEDC1, CIAO3, CROCC, SEMA6C, RAI1, CCDC88B, NEIL1, PNPLA6, FKBP8, SCAND3, NISCH, DGKA, SOX12, NLRC5,
ZNF688, CICP27, FBXL19, BCORL1, ABCG4, ADCY7, TIPE1, RP4-800M22.2, SGSH, AC027682.1, PAQR7, OBSCN, ARHGAP30, EXTL3, MCOLN1, RP11-355K23B.1, MAD1L1, ATP8B2, SH2D3C, LIMK2, VPS51, ABTB1, C19orf48P, TBC1D27P, IGLV4-69,
GRAP, STK25, AP3D1, SLITRK3, SASH3, ERICH1, RP11-231C14.4, PCNX3, DOCK6, RP11-69H7.2, PITPNM3, AC254995.1, SNX18P12, ZBTB45, IGHV3-73, ADGRA2, BANP, RP11-632C17__A.1, BX004987.1, SDF2L1, MTATP6P26, TMEM119, DAPK3, RABGGTA, AC139712.2,
RAB24, GAK, ZFHX3, GPANK1, RP11-823P9.3, MAPK9, CCDC169-SOHLH2, ZDHHC8, ABCD1, BCR, SCNN1D, ANTXRLP1, DOK3, RP11-438E8.2, AC006987.4, RNF112, HPS1, TNFSF12, CTC-479C5.12, RP11-126O22.10, TOP3B, RP11-75A9.3, FBXL14, ZNF200, KLC1

Transcription factor: ARID3A (AT-rich interaction domain 3A)
